Set: mmu-miR-1903
Species: Mus musculus
Database: Enrichr library miRTarBase 2017
Set type: experimentally supported targets of a microRNA
Resource: http://mirtarbase.mbc.nctu.edu.tw/

Genes (40):
- Baz1b (bromodomain adjacent to zinc finger domain, 1B)
- Steap4 (STEAP family member 4)
- Dgkg (diacylglycerol kinase, gamma)
- Emp2 (epithelial membrane protein 2)
- Sec14l3 (SEC14-like lipid binding 3)
- Unc5d (unc-5 netrin receptor D)
- Metap2 (methionine aminopeptidase 2)
- Rgs17 (regulator of G-protein signaling 17)
- Pigr (polymeric immunoglobulin receptor)
- Tnfsf15 (tumor necrosis factor (ligand) superfamily, member 15)
- Synj2bp (synaptojanin 2 binding protein)
- Btbd9 (BTB domain containing 9)
- ZNF567
- Rab3c (RAB3C, member RAS oncogene family)
- Lpin1 (lipin 1)
- Tmprss11e (transmembrane protease, serine 11e)
- C8ORF34
- Gpnmb (glycoprotein (transmembrane) nmb)
- Nbl1 (NBL1, DAN family BMP antagonist)
- Dusp26 (dual specificity phosphatase 26)
- Pbx2 (pre B cell leukemia homeobox 2)
- Nab1 (Ngfi-A binding protein 1)
- Ttll7 (tubulin tyrosine ligase-like family, member 7)
- Rs1 (retinoschisis (X-linked, juvenile) 1 (human))
- Slc22a12 (solute carrier family 22 (organic anion/cation transporter), member 12)
- Vash1 (vasohibin 1)
- Tango6 (transport and golgi organization 6)
- Gcm1 (glial cells missing homolog 1)
- Cplx2 (complexin 2)
- Trabd2b (TraB domain containing 2B)
- Prlr (prolactin receptor)
- Gpr146 (G protein-coupled receptor 146)
- Slc7a13 (solute carrier family 7, (cationic amino acid transporter, y+ system) member 13)
- Dcc (DCC netrin 1 receptor)
- Sh2d4a (SH2 domain containing 4A)
- Ptpro (protein tyrosine phosphatase receptor type O)
- Htr3b (5-hydroxytryptamine (serotonin) receptor 3B)
- Ntm (neurotrimin)
- Agl (amylo-1,6-glucosidase, 4-alpha-glucanotransferase)
- Nhlh2 (nescient helix loop helix 2)
